Organism: Homo sapiens
Source: ChEA3 tissue library, lung
Content: genes co-expressed with the factor in samples of this tissue

Co-expressed genes (300):
C1GALT1P1, CNOT2, RAB3IP, AC092881.1, RP11-885L14.1, RAB21, FRS2, MACC1, RP11-740C1.2, CPSF6, ZFC3H1, RSF1, PAH, TBC1D15, APCS, BRWD1P3, CRP, RP11-704M14.2, PPM1H, MPO, UGT1A8, PRSS57, TMEM72, DYRK2, APOA2,
SERPINA5, ITPRID1, RAD17P1, C8G, UNC5CL, ANXA9, GC, RP11-274M17.2, LEMD3, GRIP1, RDH8, MDM2, AGT, SLC6A19, HPN, ZNF117, GJB1, PHACTR3, ASGR2, ANKRD33, VSTM2L, TRIM50, SP3P, PAK1, MTNR1B,
RP11-611O2.6, VN1R20P, AMBP, C4orf17, GPRC5D, TPSP2, B4GALNT3, SCTR, CFTR, PTPRR, AC068135.1, CCSER1, KIF12, ARHGEF38, ERV3-1, TTC39A, SLC22A23, ESRRG, TSPAN8, KCNK9, TMEM178A, AC005539.2, MTCO1P12, SORBS2, GOLGA2P7,
F2, EEF1B2P8, SLC44A3, KLKB1, ARFGEF3, DCDC2, SERPINA3, CPM, SYTL5, ITIH2, SYN3, ELANE, SESTD1, UBE2Q2P12, ARHGEF16, DTX3, RP11-216L13.17, RP11-1152B5.1, FAM13A, DPY19L2, NR0B2, TBC1D3L, TOPORSLP, CP, OR10T1P,
XKRX, MICC, RP11-365D9.1, SCUBE2, RHO, MROH3P, DUSP29, RENBP, CSPG4P10, RPS21P8, MYO3A, F11R, ARSD, FSHB, EPS8, PRSS45P, TECTA, COBL, MON2, SHROOM3, TCHHL1, MAT1A, PDZK1, ALPK1, MUC16,
PLEKHA7, MBD6, AC131056.6, SLC6A1, UGT2B11, GOLGA6L9, SHC2, ELF3, GOLGA2P10, CTDSP2, SALL4P6, TOMM22P2, RAB17, OCLN, PRDM11, HOOK1, CAND1, CTD-2299I21.1, AKAP6, ABCB5, OR2J2, FAXC, CDY1, CFI, ATOSA,
SLC37A1, GALNTL6, ATP5PDP4, AC098592.7, CNTN5, ANKRD36C, RP11-107E21.1, BICDL2, SERPINF2, TFCP2L1, F5, ORM1, CEACAM6, MYO5B, FAABTP, DPY19L2P1, AP1M2, RP11-626I20.1, KCNQ3, ABCA12, C3P1, MYO5C, CLMN, TMPRSS2, ANKRD34C,
AGR3, HID1, SERPINA1, CDH1, NUP58P1, RORC, TBC1D30, TIMM9P1, GRK7, LRP2BP, RP11-318I4.2, CDK18, IFNA10, OLIG3, MYO5BP2, FAAH, WSB1, CAPN13, CRISP1, IFNA4, ITGB8, RP11-420L9.2, MUC15, BCAS1, CYP2C8,
RP1-261G23.4, THNSL2, TRAPPC2P7, RAP1GAP, NEIL1, GABRR3, SEMG2, NOX3, PLXNB1, AMY2B, CMAHP, ERP27, SDC4, CABS1, AC062022.1, ESRP2, KB-1247B1.1, RDH12, OR5T1, RP11-455J15.1, CCDC178, GCNT2, RNF103, PRAMEF5, RP11-420C9.1,
RP11-25D10.2, RP11-457P14.6, NEDD4L, APOB, MCF2L, ADH5P2, PPP1R3A, RBM47, CTD-2554C21.1, SLC45A2, ARL5AP2, SNRPGP6, USP54, USP43, BAAT, SGMS2, SH3YL1, HPX, AC006499.1, DBIP1, RP1-232L24.1, FNBP1L, MROH2B, NWD2, CYCSP40,
PALM3, TMC5, HOMER2, OR2A2, RP11-554D14.5, FSCB, WDR64, SLC16A7, PROX1, RP11-481N16.1, SLC25A3P1, RP11-131J4.12, PGBD5, CTAGE8, ANKRD6, RP11-323I14__A.1, RP1-144C9.2, ZNF402P, RP4-801G22.2, FRG2LP, CLEC18B, NPIPB15, SLC30A10, ATP8B5P, HIP1R,
ANKRD30BP3, DNAH8, STAT6, FHDC1, DACT2, NUP107, RP11-788A1.1, OR6C65, MYO1D, RNF128, PRSS8, FXYD2, TSPY10, SAXO6, CEBPA, PATJ, EPS8L2, ALLC, CAMSAP3, C16orf90, DTX1, OR2W1, AF038458.4, RAP1B, FAM166AP3

Transcription factor: MYRFL (myelin regulatory factor like)
